# MP:0001212 skin lesions

Organism: Mus musculus
Source: Enrichr library MGI Mammalian Phenotype 2017
Set type: genes associated with a phenotype

Genes (57):
- Abca12 (ATP-binding cassette, sub-family A member 12)
- Aebp1 (AE binding protein 1)
- Ahr (aryl-hydrocarbon receptor)
- Apoe (apolipoprotein E)
- B4galt1 (UDP-Gal:betaGlcNAc beta 1,4- galactosyltransferase, polypeptide 1)
- Bhlhe22 (basic helix-loop-helix family, member e22)
- Chuk (conserved helix-loop-helix ubiquitous kinase)
- Cidea (cell death-inducing DNA fragmentation factor, alpha subunit-like effector A)
- Col17a1 (collagen, type XVII, alpha 1)
- Col3a1 (collagen, type III, alpha 1)
- Ctse (cathepsin E)
- CTSV
- Dgat1 (diacylglycerol O-acyltransferase 1)
- Dsg3 (desmoglein 3)
- Ebp (EBP cholestenol delta-isomerase)
- Fas (Fas cell surface death receptor)
- Fes (Fes proto-oncogene, tyrosine kinase)
- Flg (filaggrin)
- Fn1 (fibronectin 1)
- Foxp3 (forkhead box P3)
- Gnas (GNAS complex locus)
- Grhl3 (grainyhead like transcription factor 3)
- Gsdma3 (gasdermin A3)
- Hoxb8 (homeobox B8)
- Hr (Hr, lysine demethylase and nuclear receptor corepressor)
- Ifne (interferon epsilon)
- Irf2 (interferon regulatory factor 2)
- Jak1 (Janus kinase 1)
- Krt16 (keratin 16)
- Lum (lumican)
- Mecp2 (methyl CpG binding protein 2)
- Mta2 (metastasis-associated gene family, member 2)
- Ncf1 (neutrophil cytosolic factor 1)
- Nfkbiz (nuclear factor of kappa light polypeptide gene enhancer in B cells inhibitor, zeta)
- Ntrk1 (neurotrophic tyrosine kinase, receptor, type 1)
- PCDHA
- Pik3cg (phosphatidylinositol-4,5-bisphosphate 3-kinase catalytic subunit gamma)
- Plec (plectin)
- Porcn (porcupine O-acyltransferase)
- Ppm1d (protein phosphatase 1D magnesium-dependent, delta isoform)
- Prdm8 (PR domain containing 8)
- Ptch2 (patched 2)
- Ptpn6 (protein tyrosine phosphatase, non-receptor type 6)
- Dsc1 (desmocollin 1)
- Recql4 (RecQ protein-like 4)
- Scn11a (sodium channel, voltage-gated, type XI, alpha)
- Shank3 (SH3 and multiple ankyrin repeat domains 3)
- Sharpin (SHANK-associated RH domain interacting protein)
- Slc11a2 (solute carrier family 11 (proton-coupled divalent metal ion transporters), member 2)
- Slc30a4 (solute carrier family 30 (zinc transporter), member 4)
- Slitrk5 (SLIT and NTRK-like family, member 5)
- Spink5 (serine peptidase inhibitor, Kazal type 5)
- Stat6 (signal transducer and activator of transcription 6)
- Tnf (tumor necrosis factor)
- TP63
- Trp53 (transformation related protein 53)
- Twist2 (twist basic helix-loop-helix transcription factor 2)
